Relations of Homo sapiens FLRT1 in MSigDB transcription factor motif sets, through Pathway Commons

FLRT1 has its expression controlled by ATP12A; CRX; FOXA1; GFI1; HNF1A; JUN; LEF1; MEIS1; MYOG; NF1; PAX2; POU2F1; RELA; RFX1; SMAD4; STAT3; TCF3; TP53; ZEB1.